Organism: Homo sapiens
Source: DSigDB
Evidence: text mining of abstracts

Genes named with it (5):
- ANO1 (anoctamin 1): PMID 22473777, 24316695, 22002868, 22002868, 24589607, 23075704
- ATP8A2 (ATPase phospholipid transporting 8A2): PMID 24613483, 20441565, 23430221, 22801977, 20100168, 23583906
- MINDY3 (MINDY lysine 48 deubiquitinase 3): PMID 23077166, 22071191, 21896839, 20038664, 22703333, 23869188
- NPPB (natriuretic peptide B): PMID 20540345, 20835269, 20411247, 23430221, 20830208, 24498157
- SLC25A20 (solute carrier family 25 member 20): PMID 21562261, 24595846, 20876742, 20876742, 23869188, 23869188

Compound: dids
